GO term: proximal portion of axoneme
Species: Homo sapiens
Database: Gene Ontology annotations
Description: The portion of the axoneme that is close to the base of the cilium.
Identifier: GO:0120134
Synonyms: proximal part of axoneme
Parent terms: is a cellular anatomical structure; part of axoneme
Aspect: cellular component
Evidence codes: IDA direct assay; IEA electronic annotation

Genes annotated directly (1):
- DNAH11 (dynein axonemal heavy chain 11): located in, IDA (part of 9+2 motile cilium; part of respiratory tract epithelial cell) PMID:26909801; IEA
